Organism: Homo sapiens
Source: Gene Ontology annotations
Aspect: cellular component
Evidence codes: IBA biological aspect of ancestor; IDA direct assay; IPI physical interaction

Genes annotated directly (3):
- CHAF1A (chromatin assembly factor 1 subunit A): part of, IDA PMID:8858152; IPI PMID:9614144; IBA
- CHAF1B (chromatin assembly factor 1 subunit B): part of, IDA PMID:8858152; IPI PMID:9614144; IBA
- RBBP4 (RB binding protein 4, chromatin remodeling factor): part of, IDA PMID:8858152; IPI PMID:9614144

GO term: CAF-1 complex
A conserved heterotrimeric protein complex that promotes histone H3 and H4 deposition onto newly synthesized DNA during replication or DNA repair; specifically facilitates replication-dependent nucleosome assembly with the major histone H3 (H3.1). In many species the CAF-1 subunits are designated p150, p60, and p48.
Identifier: GO:0033186
Synonyms: chromatin assembly factor 1 complex
Parent terms: is a protein-containing complex
